Structure: ABarappaaap
Species: Caenorhabditis elegans
Database: Alliance of Genome Resources curated wild-type expression
Description: embryonic cell
Identifier: WBbt:0006178
Parent terms: is a apoptotic cell; is a embryonic cell

Genes expressed here (2):
- egl-18 (Putative transcription factor egl-18): (Nematoda Life Stage, in situ reporter) PMID:11532911
- elt-6 (Transcription factor elt-6): (Nematoda Life Stage, in situ reporter) PMID:11532911
